developmental and epileptic encephalopathy 17
Rattus norvegicus, Rat Genome Database disease ontology annotations

A developmental and epileptic encephalopathy characterized by onset in the first weeks or months of life of intractable seizures and very poor psychomotor development that has material basis in heterozygous mutation in the GNAO1 gene on chromosome 16q13.

Identifier: DOID:0080450
Synonyms: DEE17; early infantile epileptic encephalopathy 17; EIEE17
Parent terms: is a early infantile epileptic encephalopathy; is a autosomal dominant disease; is a developmental and epileptic encephalopathy
Evidence codes: ISO sequence orthology; ISS sequence or structural similarity

Genes annotated directly (1):
- Gnao1 (G protein subunit alpha o1): ISO from OMIM; ISO from ClinVar PMID:16199547; ISS from MouseDO
